# spicule muscle

Organism: Caenorhabditis elegans
Source: WormBase anatomy annotations

specialized musle type of the male spicule.

Genes expressed here (2):
- etr-1 (RRM domain-containing protein): WBPaper00038444
- sorb-1 (SH3 domain-containing protein;Sorbin and SH3 domain-containing protein 1 homolog): WBPaper00053155

Further genes annotated to more specific terms (31):
ace-1, acr-16, csb-1, egl-2, egl-5, egl-8, F25H8.16, fli-1, flp-13, gar-3, gsa-1, itr-1, lev-11, mab-23, myo-3, ntr-1, plc-3, plx-1, smp-1, tni-3, unc-103, unc-15, unc-29, unc-38, unc-43,
unc-45, unc-53, unc-55, unc-63, unc-68, Y39B6A.9

Identifier: WBbt:0006911
Parent terms: is a non-striated muscle; is a body muscle cell; part of copulatory spicule
Child terms with annotated genes: spicule protractor muscle (31); spicule retractor muscle (24)
